Organism: Rattus norvegicus
Source: Gene Ontology annotations
Aspect: molecular function
Evidence codes: EXP inferred from experiment; IBA biological aspect of ancestor; IDA direct assay; IEA electronic annotation; ISO sequence orthology

Genes annotated directly (7):
- Acat2: enables, IDA PMID:10806397; IEA; IBA; ISO
- Acat2l1: enables, IEA
- Acaa1a: enables, EXP PMID:9325339; IEA
- Acat1: enables, IDA PMID:2478525; IEA; IBA; ISO
- Hadhb (hydroxyacyl-CoA dehydrogenase trifunctional multienzyme complex subunit beta): enables, IBA; ISO
- Acaa1b (acetyl-Coenzyme A acyltransferase 1B): enables, EXP PMID:10064897; IEA
- Acaa2: enables, EXP PMID:16476568; IEA; IBA; ISO

GO term: acetyl-CoA C-acetyltransferase activity
Catalysis of the reaction: 2 acetyl-CoA = CoA + acetoacetyl-CoA.
Identifier: GO:0003985
Parent terms: is a acetyl-CoA C-acyltransferase activity; is a C-acetyltransferase activity
